microRNA set: CUGGACA
Species: Homo sapiens
Database: miEAA, miRBase Seed family mature

microRNAs (1):
- hsa-miR-4638-3p
